RNA polymerase II C-terminal domain phosphoserine binding
Rattus norvegicus, Gene Ontology annotations

Binding to phosphorylated serine residues in the C-terminal domain of RNA polymerase II.

Identifier: GO:1990269
Synonyms: RNA Pol II C-terminal domain phosphoserine binding; RNAP II C-terminal domain phosphoserine binding
Parent terms: is a phosphoserine residue binding; is a RNA polymerase II C-terminal domain binding
Aspect: molecular function
Evidence codes: IBA biological aspect of ancestor; ISO sequence orthology; ISS sequence or structural similarity

Genes annotated directly (5):
- Pcif1 (phosphorylated CTD interacting factor 1): enables, ISO
- Scaf4 (SR-related CTD-associated factor 4): enables, ISS; IBA; ISO
- Scaf8 (SR-related CTD-associated factor 8): enables, ISS; ISO
- Leo1 (LEO1 component of Paf1/RNA polymerase II complex): enables, IBA
- Rtf1 (Rtf1, Paf1/RNA polymerase II complex component, homolog (S. cerevisiae)): enables, IBA
